microRNA set: positive regulation of neurotransmitter secretion (GO:0001956)
Species: Mus musculus
Database: miEAA, GO Annotations indirect mature

microRNAs (7):
- mmu-miR-7a-1-3p
- mmu-miR-7a-2-3p
- mmu-miR-329-3p
- mmu-miR-758-3p
- mmu-miR-21a-3p
- mmu-miR-466i-3p
- mmu-miR-362-3p
